MX2
Homo sapiens, Harmonizome dataset Pathway Commons Protein-Protein Interactions

MX dynamin-like GTPase 2. The protein encoded by this gene has a nuclear and a cytoplasmic form and is a member of both the dynamin family and the family of large GTPases. The nuclear form is localized in a granular pattern in the heterochromatin region beneath the nuclear envelope. A nuclear localization signal (NLS) is present at the amino terminal end of the nuclear form but is lacking in the cytoplasmic form due to use of an alternate translation start codon. This protein is upregulated by interferon-alpha but does not contain the antiviral activity of a similar myxovirus resistance protein 1. [provided by RefSeq, Jul 2008] (NCBI Entrez Gene Database, 4600)

Link: http://www.ncbi.nlm.nih.gov/gene/4600
Set type: interacting protein
Association: protein-protein associations from low-throughput or high-throughput protein-protein interaction data
Measurement: association by data aggregation

Genes (3):
- USP18 (ubiquitin specific peptidase 18)
- USP41P (ubiquitin specific peptidase 41, pseudogene)
- UBC (ubiquitin C)
